Ponatinib Inhibition of BCR-ABL
Homo sapiens, PathWhiz, Enrichment Map gene sets

Identifier: PW032598

Genes (18):
- BAD (BCL2 associated agonist of cell death)
- BCL2L1 (BCL2 like 1)
- CBL (Cbl proto-oncogene)
- CDKN1B (cyclin dependent kinase inhibitor 1B)
- CRK (CRK proto-oncogene, adaptor protein)
- CRKL (CRK like proto-oncogene, adaptor protein)
- GAB2 (GRB2 associated binding protein 2)
- GRB2 (growth factor receptor bound protein 2)
- JAK2 (Janus kinase 2)
- MDM2 (MDM2 proto-oncogene)
- MTOR (mechanistic target of rapamycin kinase)
- MYC (MYC proto-oncogene, bHLH transcription factor)
- PIK3R1 (phosphoinositide-3-kinase regulatory subunit 1)
- RPS6KB1 (ribosomal protein S6 kinase B1)
- SKP2 (S-phase kinase associated protein 2)
- SOS1 (SOS Ras/Rac guanine nucleotide exchange factor 1)
- STAT5A (signal transducer and activator of transcription 5A)
- TP53 (tumor protein p53)
